# TCF7L2 (transcription factor 7 like 2)

Organism: Homo sapiens
Source: ChEA3 tissue library, adipose
Content: genes co-expressed with the factor in samples of this tissue

Co-expressed genes (300):
NUP214, DYNC2I1, RBPMS, ITSN1, GATAD2B, GPATCH8, ATF7, WASF2, SRRM1, RERE, RUNX1T1, PHF21A, PARD3B, POGZ, WNK1, NCBP3, EBF1, MAGI1, DCAF5, GSE1, SMARCA2, CACHD1, RBMS2, EPB41L4A, ERICH1,
YLPM1, NOL4L, PHACTR4, KAT6B, DAAM2, PRDM2, BICRAL, NPIPB4, SRRM2, KMT2E, SEPTIN7P2, FRMD4A, ARHGEF10, ZC3H6, PPP1R13B, PROSER1, EEF2K, APBB2, CFLAR, TRPV1, NPIPB5, MDC1, PTPN3, TSHZ2, NCOA6,
SEMA6A, GAB1, KANSL1, TJP1, PPP1R3E, TCF7L1, PER3, AFF1, ZNF366, SMARCC2, MPHOSPH8, ZNF592, ZHX2, TNRC6A, SHROOM4, CREBBP, SCAND2P, WHAMMP3, GABRE, SP2, MLLT10, RBM28, MAP4, SFSWAP, NHSL2,
ZNF532, ARHGAP17, SOX5, NFIC, MEF2D, PTPN21, PHF2, SLIT3, TAF8, DIAPH2, SPEN, ZNF662, NFIA, CEP112, PEAK1, FGD5, GABPB2, PIGL, BAZ2A, NCOA1, PTPRM, EPB41L2, RNF214, L3MBTL1, ZNF704,
KIAA1217, KLF8, WIPF2, ABO, ANKRD36B, TFDP2, PRELP, FOXN3, NFIB, CASP10, ZMIZ1, GAB2, STARD9, SIN3A, NTRK2, MOB3B, AP000347.2, PKP4, EP400P1, CSPG4P12, ELMO1, PIK3C2B, ARHGEF7, CEP126, MRTFB,
GARNL3, KIAA1671, PHLDB1, PARP6, SYT15, SHE, PPP1R12B, MDM4, IGSF10, CENATAC, EP300, ZNF7, ZFP36L1, ZNF875, NFAT5, IGF1, THSD7A, GARRE1, FAM193A, KALRN, RP11-274B21.2, DRC8, PCDH1, MYO5C, NSD3,
AR, MARF1, SPDYE16, MAPT, OSBPL2, ADCYAP1R1, TMEM63A, KMT2A, FRY, SCAF4, TMC7, SERPING1, NRIP2, KCNC4, TRIM56, TTC34, BEND7, PREX2, GALR1, CDC42BPA, BAZ2B, MPV17L, BRD10, TAF3, KANSL3,
SH3D19, COBLL1, FAM13A, SCN4A, TRMT10B, KDM3B, KLHL3, MT-ND5, ZC3H13, DMD, CTIF, CECR7, EPAS1, TAL1, ECHDC2, TPCN2, FGF13, GOLGA8R, DMAC2L, NSRP1, MAML2, THSD7B, MAST4, ZNF280D, SETD5,
FUT1, TRIM66, SLC6A16, FBXL7, POU6F1, ZNF385C, SEC31B, UBN2, ADRB2, CTNND1, APOD, PODN, FAM120B, PRR3, AFF3, CAPS2, PLAGL1, UBAP1L, R3HDM1, FIGN, KAZN, CARINH, PRRC2C, POM121C, GTF2IP12,
LTO1, GALNT16, CD34, FAXDC2, ABCC9, SASH1, RGS6, PCDHB16, TNRC6C, STAG3L3, ZSCAN30, HECTD4, ATN1, ARPIN, SIK2, TAF1, ZNF789, GTF2IP13, TLCD2, FBXL20, LRRC37A2, ARNT, ATXN2, RBM25, EFHC1,
GRK3, ARID4A, RP11-384K6.6, HIF3A, MAML3, ADCY2, RABL2A, TACC1, NFIX, TENT4A, CRTC3, JAM2, MTCL2, JHY, GIT2, CNOT4, THRB, FBXO25, NBPF9, SYNPO, GSTM2, TACC2, MICAL3, CEP95, ZFP3,
WTIP, CAMTA2, SRCAP, ROBO4, PTGR2, HYPK, WAC, SP1, STAG3, ARHGEF6, LRRC37A3, DIP2C-AS1, ZNF431, RP11-206L10.2, PCDHB13, SACK1F, NPIPA1, ZFPM2, TNS2, NBPF14, NHS, PHLPP1, EBF3, PTPRB, ERG
